GO term: regulation of transcription elongation by RNA polymerase II
Species: Homo sapiens
Database: Gene Ontology annotations
Description: Any process that modulates the frequency, rate or extent of transcription elongation, the extension of an RNA molecule after transcription initiation and promoter clearance by the addition of ribonucleotides, catalyzed by RNA polymerase II.
Identifier: GO:0034243
Synonyms: regulation of RNA elongation from RNA polymerase II promoter; regulation of transcription elongation from RNA polymerase II promoter
Parent terms: is a regulation of DNA-templated transcription elongation
Regulates: regulates transcription elongation by RNA polymerase II
Child terms with annotated genes: positive regulation of transcription elongation by RNA polymerase II (55); negative regulation of transcription elongation by RNA polymerase II (19)
Aspect: biological process
Evidence codes: IDA direct assay; IEA electronic annotation; IMP mutant phenotype; ISS sequence or structural similarity; NAS non-traceable author statement

Genes annotated directly (22):
- EAF1 (ELL associated factor 1): involved in, IMP PMID:32087315
- EAF2 (ELL associated factor 2): involved in, IMP PMID:32087315
- ERCC6 (ERCC excision repair 6, chromatin remodeling factor): involved in, IEA
- INTS1 (integrator complex subunit 1): involved in, NAS PMID:32697989; IDA PMID:38570683
- INTS10 (integrator complex subunit 10): involved in, NAS PMID:32697989; IDA PMID:38570683
- INTS11 (integrator complex subunit 11): involved in, NAS PMID:32697989; IDA PMID:38570683
- INTS12 (integrator complex subunit 12): involved in, NAS PMID:32697989; IDA PMID:38570683
- INTS13 (integrator complex subunit 13): involved in, NAS PMID:32697989; IDA PMID:38570683
- INTS14 (integrator complex subunit 14): involved in, NAS PMID:32697989; IDA PMID:38570683
- INTS15 (integrator complex subunit 15): involved in, NAS PMID:32697989; IDA PMID:38570683
- INTS2 (integrator complex subunit 2): involved in, NAS PMID:32697989; IDA PMID:38570683
- INTS3 (integrator complex subunit 3): involved in, NAS PMID:32697989; IDA PMID:38570683
- INTS4 (integrator complex subunit 4): involved in, NAS PMID:32697989; IDA PMID:38570683
- INTS5 (integrator complex subunit 5): involved in, NAS PMID:32697989; IDA PMID:38570683
- INTS6 (integrator complex subunit 6): involved in, NAS PMID:32697989; IDA PMID:38570683
- INTS7 (integrator complex subunit 7): involved in, NAS PMID:32697989; IDA PMID:38570683
- INTS8 (integrator complex subunit 8): involved in, NAS PMID:32697989; IDA PMID:38570683
- INTS9 (integrator complex subunit 9): involved in, NAS PMID:32697989; IDA PMID:38570683
- PPP2CA (protein phosphatase 2 catalytic subunit alpha): involved in, IDA PMID:38570683
- PPP2R1A (protein phosphatase 2 scaffold subunit Aalpha): involved in, IDA PMID:38570683
- WDR43 (WD repeat domain 43): involved in, ISS; IEA
- ZMYND11 (zinc finger MYND-type containing 11): involved in, IEA; ISS

Complexes and other annotated entities (2):
- Integrator-PP2A complex: involved in, IDA PMID:38570683
- Integrator core complex: involved in, NAS PMID:32697989

Further genes annotated to more specific terms (70):
- AFF1 (ALF transcription elongation factor 1)
- BRD4 (bromodomain containing 4)
- BTBD18 (BTB domain containing 18)
- CCNK (cyclin K)
- CCNT1 (cyclin T1)
- CCNT2 (cyclin T2)
- CDC73 (cell division cycle 73)
- CDK12 (cyclin dependent kinase 12)
- CDK13 (cyclin dependent kinase 13)
- CDK9 (cyclin dependent kinase 9)
- CDKL5 (cyclin dependent kinase like 5)
- CTNNB1 (catenin beta 1)
- EAPP (E2F associated phosphoprotein)
- ELL (elongation factor for RNA polymerase II)
- ELL2 (elongation factor for RNA polymerase II 2)
- ELL3 (elongation factor for RNA polymerase II 3)
- GTF2F1 (general transcription factor IIF subunit 1)
- HEXIM1 (HEXIM P-TEFb complex subunit 1)
- HNRNPU (heterogeneous nuclear ribonucleoprotein U)
- LARP7 (La ribonucleoprotein 7, transcriptional regulator)
- LDB1 (LIM domain binding 1)
- MAP2K1 (mitogen-activated protein kinase kinase 1)
- MED1 (mediator complex subunit 1)
- MED10 (mediator complex subunit 10)
- MED11 (mediator complex subunit 11)
- MED14 (mediator complex subunit 14)
- MED15 (mediator complex subunit 15)
- MED16 (mediator complex subunit 16)
- MED17 (mediator complex subunit 17)
- MED18 (mediator complex subunit 18)
- MED19 (mediator complex subunit 19)
- MED20 (mediator complex subunit 20)
- MED21 (mediator complex subunit 21)
- MED22 (mediator complex subunit 22)
- MED23 (mediator complex subunit 23)
- MED24 (mediator complex subunit 24)
- MED25 (mediator complex subunit 25)
- MED26 (mediator complex subunit 26)
- MED27 (mediator complex subunit 27)
- MED28 (mediator complex subunit 28)
- MED29 (mediator complex subunit 29)
- MED30 (mediator complex subunit 30)
- MED31 (mediator complex subunit 31)
- MED4 (mediator complex subunit 4)
- MED6 (mediator complex subunit 6)
- MED7 (mediator complex subunit 7)
- MED8 (mediator complex subunit 8)
- MED9 (mediator complex subunit 9)
- NCBP1 (nuclear cap binding protein subunit 1)
- NCBP2 (nuclear cap binding protein subunit 2)
- NELFA (negative elongation factor complex member A)
- NELFB (negative elongation factor complex member B)
- NELFCD (negative elongation factor complex member C/D)
- NELFE (negative elongation factor complex member E)
- PARP1 (poly(ADP-ribose) polymerase 1)
- PPP1CA (protein phosphatase 1 catalytic subunit alpha)
- PPP1R10 (protein phosphatase 1 regulatory subunit 10)
- PWWP2A (PWWP domain containing 2A)
- PWWP2B (PWWP domain containing 2B)
- RECQL5 (RecQ like helicase 5)
- RN7SK (RNA component of 7SK nuclear ribonucleoprotein)
- RNF168 (ring finger protein 168)
- RNF8 (ring finger protein 8)
- SIRT6 (sirtuin 6)
- SUPT5H (SPT5 homolog, DSIF elongation factor subunit)
- TCERG1 (transcription elongation regulator 1)
- TOX4 (TOX high mobility group box family member 4)
- VHL (von Hippel-Lindau tumor suppressor)
- WDR82 (WD repeat domain 82)
- ZMYND8 (zinc finger MYND-type containing 8)
